bone structure disease
Homo sapiens, DISEASES (Jensen lab), knowledge channel; confidence from 1 to 5

A bone disease that has material basis in an abnormality in the location or function of the skeletal structure.

Identifier: DOID:0080010
Synonyms: ABNORMAL BONE STRUCTURE
Parent terms: is a bone disease
Child terms with annotated genes: scoliosis (2); bone deterioration disease (13); Spinal Curvatures (3)

Genes annotated directly: confidence 5, MedlinePlus (13):
- ACAN (aggrecan)
- ASPN (asporin)
- CILP (cartilage intermediate layer protein)
- COL11A1 (collagen type XI alpha 1 chain)
- COL1A1 (collagen type I alpha 1 chain)
- COL9A2 (collagen type IX alpha 2 chain)
- COL9A3 (collagen type IX alpha 3 chain)
- CYP27B1 (cytochrome P450 family 27 subfamily B member 1)
- IGF1R (insulin like growth factor 1 receptor)
- IL1A (interleukin 1 alpha)
- MMP2 (matrix metallopeptidase 2)
- MMP9 (matrix metallopeptidase 9)
- THBS2 (thrombospondin 2)

Further genes annotated to more specific terms (3):
FLNB FGFR3 MYH3
